Organism: Homo sapiens
Source: DSigDB
Evidence: approved drug, PubChem bioassay activity

Targets (24):
- THRA (thyroid hormone receptor alpha): Kd 5.8e-05 uM; Kd 0.0001 uM; Kd 0.00017 uM; IC50 0.00024 uM
- PCNA (proliferating cell nuclear antigen): IC50 3.6 uM
- RORC (RAR related orphan receptor C)
- NR3C1 (nuclear receptor subfamily 3 group C member 1)
- HNF4A (hepatocyte nuclear factor 4 alpha)
- PPARG (peroxisome proliferator activated receptor gamma)
- NR5A1 (nuclear receptor subfamily 5 group A member 1)
- CYP2D6 (cytochrome P450 family 2 subfamily D member 6 (gene/pseudogene))
- NR4A2 (nuclear receptor subfamily 4 group A member 2)
- ADORA1 (adenosine A1 receptor): IC50 0.4109 uM
- RARA (retinoic acid receptor alpha)
- CYP1A2 (cytochrome P450 family 1 subfamily A member 2)
- THRB (thyroid hormone receptor beta): Kd 8.1e-05 uM; Kd 0.0001 uM; Kd 0.00014 uM; IC50 0.000257 uM
- CYP2C19 (cytochrome P450 family 2 subfamily C member 19)
- AHR (aryl hydrocarbon receptor): AhR Potency (uM) 3.34915 uM; Potency 5.308 uM; AhR Potency (uM) 10.4678 uM
- ESR1 (estrogen receptor 1): Potency 9.5112 uM; Ratio Potency (uM) 9.5112 uM; ER Potency (uM) 22.3838 uM; Ratio Potency (uM) 23.9145 uM
- NR5A2 (nuclear receptor subfamily 5 group A member 2)
- NPY1R (neuropeptide Y receptor Y1)
- RARB (retinoic acid receptor beta)
- CYP3A4 (cytochrome P450 family 3 subfamily A member 4)
- TP53 (tumor protein p53)
- RORA (RAR related orphan receptor A)
- ESRRG (estrogen related receptor gamma)
- CYP2C9 (cytochrome P450 family 2 subfamily C member 9)

Compound: liothyronine
